autosomal recessive pyridoxine-refractory sideroblastic anemia 2
Rattus norvegicus, Rat Genome Database disease ontology annotations

A sideroblastic anemia that is characterized by microcytic hypochromic anemia and iron overload, and has material basis in autosomal recessive inheritance of mutation in the SLC25A38 gene.

Identifier: DOID:0060065
Synonyms: autosomal recessive pyridoxine-refractory sideroblastic anaemia 2; pyridoxine-refractory autosomal recessive sideroblastic anaemia; pyridoxine-refractory autosomal recessive sideroblastic anemia; pyridoxine-refractory sideroblastic anemia 2; SIDBA2; SIDEROBLASTIC ANEMIA 2
Parent terms: is a autosomal recessive disease; is a sideroblastic anemia
Evidence codes: ISO sequence orthology

Genes annotated directly (2):
- Slc25a38 (solute carrier family 25, member 38): ISO from CTD; ISO from OMIM; ISO from ClinVar PMID:19412178
- Glrx5 (glutaredoxin 5): ISO from CTD
